Organism: Homo sapiens
Source: Enrichr library Rummagene signatures
Set type: gene sets mined from supplementary tables of open-access papers
Resource: https://rummagene.com/

Labelled down (217):
CASZ1, SLC9A1, TLE3, GRHL1, ITPRIPL2, PIK3R3, DNMBP, RAB30, TRIP10, TRAF5, RIN2, ARHGAP29, SHROOM2, KIAA1217, ANKRD22, ETV6, GCNT1, RBBP8NL, BCL3, SH3RF1, VASN, ZC3H12A, ATP1B1, LYPD3, EDARADD,
ZBTB10, MID1IP1, LGR4, NR2F2, PCDH7, TBC1D9, SOX4, SUSD6, TRIM16L, CDKN1B, SIX4, RHPN2, ERRFI1, ABCG1, TUFT1, FOXO6, EGLN3, PLEKHF1, MOB3B, SPTLC2, SOX13, EEIG1, LRATD1, HOXC13, STON1-GTF2A1L,
FAM234B, AVPI1, ZNF385A, RND3, S1PR3, VDR, MARCKS, KIAA0513, HIVEP2, SREBF1, KIF13B, FOXI1, PPP1R3B, ZSWIM6, BCOR, ZNF703, RNF144B, PER2, TRIB1, GPR39, TMEM86A, AUTS2, PRKCD, GLIS2, IL1R1,
SPRY1, TCAF2, RGS16, MYADM, TRIL, KIAA1671, RASSF3, SLC52A3, CNOT12, KLF3, SMIM5, DUSP10, ARHGEF37, IL6R, TACSTD2, CDC42EP1, MYLIP, CRISPLD2, EDN2, RNF152, LIMK2, HDAC5, SPDEF, NECTIN4, KCNN4,
SP6, CFAP45, RAB20, IER2, DUSP5, LIPH, EFNA3, RHPN2P1, PTAFR, KLF4, PRSS8, AXIN2, PTPN12, RGS2, SPATA13, ARL4A, TRERF1, TSC22D1, CSRNP1, SIK3, NUDT4, EPN3, MYORG, WNT7B, ANGPTL4,
GATA3, PRR15L, RTN4RL1, FAM43A, OSR2, TFAP2A, DUSP4, ST3GAL1, BAMBI, HES1, TFAP2C, PALMD, SH3BP4, ZNF608, ARHGAP12, SHB, VTCN1, MIDN, FLRT3, AMOTL1, MIDEAS, SELENBP1, RND1, NHSL3, RHOV,
SYBU, FOXA3, SH2D4A, AHR, KLF7, EPAS1, RARG, TENT5C, FAM110C, HILPDA, ABTB2, GPR157, GRB7, BCL9L, CDR2L, CHRM1, TGFB3, INAVA, CCNO, TENT5B, CHST15, ARID5B, ARRB1, ENC1, KLF5,
PDZRN3, TLE1, CLDN4, IL17RE, TOX3, TSC22D3, ELF3, BCAR3, GRHL2, KIAA0040, P2RY2, N4BP3, IRX5, GPRC5A, CDC42EP4, IRF2BPL, STON1, ABCB9, ABCC5, LFNG, LURAP1L, CECR2, CGN, DTX4, IGSF9,
TRIM16, USP53, IGSF3, SOX9, TSPAN5, BTG1, TGFBR2, BMP4, TSPAN9, SYTL2, RASD2, GRHL3, LRATD2, BCL6, NUAK2, GADD45B, TCAF2C

Set: PMC8967035-pone.0262378.s009.xlsx-CPI1612 5 nM down-ZR751
Study: PMC8967035
